Organism: Macaca mulatta
Source: Gene Ontology annotations
Aspect: molecular function
Evidence codes: IBA biological aspect of ancestor; IEA electronic annotation

Genes annotated directly (1):
- HTR3A (5-hydroxytryptamine receptor 3A): enables, IEA; IBA

Genes annotated directly: enables, IBA; IEA (4):
HTR3C, HTR3E, A0A1D5QXE5, HTR3B

GO term: serotonin-gated monoatomic cation channel activity
Enables the transmembrane transfer of a cation by a channel that opens when serotonin has been bound by the channel complex or one of its constituent parts.
Identifier: GO:0022850
Synonyms: serotonin-activated cation-selective channel activity; serotonin-gated monoatomic cation-selective channel activity
Parent terms: is a transmitter-gated monoatomic ion channel activity; is a ligand-gated monoatomic cation channel activity; is a serotonin receptor activity
